# Schmid metaphyseal chondrodysplasia

Organism: Homo sapiens
Source: Alliance of Genome Resources disease annotations
Evidence codes: IAGP association of genotype and phenotype; IEA electronic annotation

A metaphyseal dysplasia that results in dwarfism and bowed legs.

Associated genes (1):
- COL10A1 (collagen type X alpha 1 chain): implicated via orthology, IEA based on Col10a1 (Mmu) | implicated, IAGP

Identifier: DOID:0080021
Synonyms: COL10A1-RELATED CONDITION; COL10A1-RELATED DISORDERS; dwarfism, Schmid metaphyseal chondrodysplasia; Japanese type spondylometaphyseal dysplasia; MCDS; METAPHYSEAL CHONDRODYSPLASIA, SCHMID TYPE
Parent terms: is a metaphyseal dysplasia; is a Metaphyseal Chondrodysplasia
